AHNAK
Homo sapiens, miEAA, NPInter mature

microRNAs (162):
hsa-miR-3143, hsa-miR-3139, hsa-miR-548s, hsa-miR-671-3p, hsa-miR-424-3p, hsa-miR-1323, hsa-miR-28-3p, hsa-miR-181c-3p, hsa-miR-548b-3p, hsa-miR-34b-3p, hsa-miR-4292, hsa-miR-373-3p, hsa-miR-4322, hsa-miR-3148, hsa-miR-20b-3p, hsa-miR-30a-3p, hsa-miR-203a-3p, hsa-miR-2052, hsa-miR-519a-3p, hsa-miR-545-3p, hsa-miR-100-3p, hsa-miR-329-3p, hsa-miR-507, hsa-miR-885-3p, hsa-miR-326,
hsa-miR-193b-3p, hsa-miR-4296, hsa-miR-548t-5p, hsa-miR-331-3p, hsa-miR-935, hsa-miR-1229-3p, hsa-miR-195-3p, hsa-miR-200c-3p, hsa-miR-302e, hsa-miR-1267, hsa-miR-590-3p, hsa-miR-1261, hsa-miR-1262, hsa-miR-2053, hsa-miR-875-3p, hsa-miR-10b-3p, hsa-miR-653-5p, hsa-miR-2115-3p, hsa-miR-103a-2-5p, hsa-miR-519b-3p, hsa-miR-519d-3p, hsa-miR-643, hsa-miR-3133, hsa-miR-548o-3p, hsa-miR-608,
hsa-miR-1282, hsa-miR-15b-3p, hsa-miR-4265, hsa-miR-579-3p, hsa-miR-1251-5p, hsa-miR-600, hsa-miR-200b-3p, hsa-miR-544a, hsa-miR-527, hsa-miR-589-3p, hsa-miR-4294, hsa-miR-493-3p, hsa-miR-708-3p, hsa-miR-181a-3p, hsa-miR-324-3p, hsa-miR-4282, hsa-miR-154-3p, hsa-miR-520g-3p, hsa-miR-302a-3p, hsa-miR-19a-3p, hsa-miR-19b-1-5p, hsa-miR-4264, hsa-miR-520c-3p, hsa-miR-106a-3p, hsa-miR-429,
hsa-miR-302c-3p, hsa-miR-580-3p, hsa-miR-449c-3p, hsa-miR-107, hsa-miR-519c-3p, hsa-miR-19b-2-5p, hsa-miR-4312, hsa-miR-30d-3p, hsa-miR-372-3p, hsa-miR-452-3p, hsa-miR-1185-5p, hsa-miR-20a-3p, hsa-miR-433-3p, hsa-miR-29c-3p, hsa-miR-29b-2-5p, hsa-miR-2116-3p, hsa-miR-4262, hsa-miR-200a-3p, hsa-miR-520f-3p, hsa-miR-3161, hsa-miR-4327, hsa-miR-550a-3p, hsa-miR-624-3p, hsa-miR-1287-5p, hsa-miR-762,
hsa-miR-124-3p, hsa-miR-4274, hsa-miR-30b-3p, hsa-miR-526b-3p, hsa-miR-30c-1-3p, hsa-miR-330-3p, hsa-miR-557, hsa-miR-518a-3p, hsa-miR-506-3p, hsa-miR-3187-3p, hsa-miR-93-3p, hsa-miR-374b-3p, hsa-miR-30e-3p, hsa-miR-409-3p, hsa-miR-543, hsa-miR-222-3p, hsa-miR-520h, hsa-miR-106b-3p, hsa-miR-1224-3p, hsa-miR-576-3p, hsa-miR-548c-3p, hsa-miR-1272, hsa-miR-223-3p, hsa-miR-374a-3p, hsa-miR-3065-3p,
hsa-miR-588, hsa-miR-146b-3p, hsa-miR-193a-3p, hsa-miR-17-3p, hsa-miR-96-3p, hsa-miR-520d-3p, hsa-miR-33a-3p, hsa-miR-1299, hsa-miR-181d-5p, hsa-miR-212-3p, hsa-miR-520e-3p, hsa-miR-211-5p, hsa-miR-3120-3p, hsa-miR-4310, hsa-miR-551b-3p, hsa-miR-4291, hsa-miR-1827, hsa-miR-205-3p, hsa-miR-146a-3p, hsa-miR-15a-3p, hsa-miR-512-3p, hsa-miR-890, hsa-miR-181b-5p, hsa-miR-450b-3p, hsa-miR-665,
hsa-miR-204-5p, hsa-miR-362-3p, hsa-miR-4307, hsa-miR-520a-3p, hsa-miR-532-3p, hsa-miR-302d-3p, hsa-miR-520b-3p, hsa-miR-338-3p, hsa-miR-186-3p, hsa-miR-369-3p, hsa-miR-29a-3p, hsa-miR-302b-3p
